Organism: Homo sapiens
Source: miEAA, GO Annotations indirect mature

microRNAs (195):
hsa-let-7a-5p, hsa-let-7c-5p, hsa-miR-1-3p, hsa-miR-103a-3p, hsa-miR-106b-5p, hsa-miR-1179, hsa-miR-1207-5p, hsa-miR-124-3p, hsa-miR-125a-5p, hsa-miR-125b-5p, hsa-miR-1264, hsa-miR-1268a, hsa-miR-1268b, hsa-miR-128-3p, hsa-miR-1288-5p, hsa-miR-130a-3p, hsa-miR-130b-3p, hsa-miR-142-3p, hsa-miR-146a-5p, hsa-miR-148b-3p, hsa-miR-150-5p, hsa-miR-152-3p, hsa-miR-155-5p, hsa-miR-15b-5p, hsa-miR-17-3p,
hsa-miR-181c-3p, hsa-miR-1827, hsa-miR-184, hsa-miR-185-5p, hsa-miR-192-5p, hsa-miR-193b-3p, hsa-miR-1972, hsa-miR-1976, hsa-miR-199a-3p, hsa-miR-199a-5p, hsa-miR-199b-3p, hsa-miR-199b-5p, hsa-miR-19b-1-5p, hsa-miR-203a-3p, hsa-miR-21-5p, hsa-miR-214-5p, hsa-miR-215-5p, hsa-miR-218-5p, hsa-miR-222-5p, hsa-miR-223-3p, hsa-miR-2392, hsa-miR-24-3p, hsa-miR-26a-5p, hsa-miR-26b-5p, hsa-miR-28-5p,
hsa-miR-296-5p, hsa-miR-298, hsa-miR-29a-3p, hsa-miR-29b-3p, hsa-miR-29c-3p, hsa-miR-30b-5p, hsa-miR-30c-5p, hsa-miR-3129-5p, hsa-miR-3135b, hsa-miR-3156-3p, hsa-miR-3158-5p, hsa-miR-3180-5p, hsa-miR-325, hsa-miR-330-5p, hsa-miR-335-3p, hsa-miR-335-5p, hsa-miR-346, hsa-miR-34a-5p, hsa-miR-362-5p, hsa-miR-3652, hsa-miR-3655, hsa-miR-3682-5p, hsa-miR-371b-5p, hsa-miR-375-3p, hsa-miR-376a-3p,
hsa-miR-376b-3p, hsa-miR-378a-3p, hsa-miR-3922-5p, hsa-miR-3928-3p, hsa-miR-3929, hsa-miR-4279, hsa-miR-4284, hsa-miR-4286, hsa-miR-4301, hsa-miR-4306, hsa-miR-4310, hsa-miR-432-5p, hsa-miR-4330, hsa-miR-4418, hsa-miR-4430, hsa-miR-4454, hsa-miR-4478, hsa-miR-4486, hsa-miR-4505, hsa-miR-4644, hsa-miR-4645-5p, hsa-miR-4649-3p, hsa-miR-4650-5p, hsa-miR-4672, hsa-miR-4673,
hsa-miR-4693-3p, hsa-miR-4704-3p, hsa-miR-4708-3p, hsa-miR-4710, hsa-miR-4711-3p, hsa-miR-4722-3p, hsa-miR-4722-5p, hsa-miR-4757-5p, hsa-miR-4761-3p, hsa-miR-4768-3p, hsa-miR-4768-5p, hsa-miR-4789-5p, hsa-miR-4793-5p, hsa-miR-485-5p, hsa-miR-495-3p, hsa-miR-5000-5p, hsa-miR-500b-5p, hsa-miR-505-3p, hsa-miR-509-3-5p, hsa-miR-509-5p, hsa-miR-510-5p, hsa-miR-5100, hsa-miR-5192, hsa-miR-5193, hsa-miR-5196-3p,
hsa-miR-532-3p, hsa-miR-548ac, hsa-miR-548ae-3p, hsa-miR-548ah-3p, hsa-miR-548aj-3p, hsa-miR-548am-3p, hsa-miR-548aq-3p, hsa-miR-548az-5p, hsa-miR-548bb-3p, hsa-miR-548d-3p, hsa-miR-548h-3p, hsa-miR-548j-3p, hsa-miR-548n, hsa-miR-548t-5p, hsa-miR-548x-3p, hsa-miR-548z, hsa-miR-5580-5p, hsa-miR-5681a, hsa-miR-5682, hsa-miR-5688, hsa-miR-5692a, hsa-miR-5787, hsa-miR-581, hsa-miR-585-3p, hsa-miR-6081,
hsa-miR-624-5p, hsa-miR-628-3p, hsa-miR-647, hsa-miR-6514-3p, hsa-miR-660-3p, hsa-miR-665, hsa-miR-6727-3p, hsa-miR-6733-3p, hsa-miR-6735-3p, hsa-miR-6744-3p, hsa-miR-6746-5p, hsa-miR-6747-3p, hsa-miR-6749-3p, hsa-miR-6768-5p, hsa-miR-6771-5p, hsa-miR-6778-3p, hsa-miR-6808-5p, hsa-miR-6811-3p, hsa-miR-6821-5p, hsa-miR-6828-5p, hsa-miR-6833-3p, hsa-miR-6842-3p, hsa-miR-6845-3p, hsa-miR-6847-3p, hsa-miR-6871-3p,
hsa-miR-6873-3p, hsa-miR-6884-5p, hsa-miR-6893-5p, hsa-miR-6894-5p, hsa-miR-7-5p, hsa-miR-7154-3p, hsa-miR-7157-5p, hsa-miR-7160-5p, hsa-miR-744-3p, hsa-miR-765, hsa-miR-766-5p, hsa-miR-767-5p, hsa-miR-7847-3p, hsa-miR-7855-5p, hsa-miR-7977, hsa-miR-890, hsa-miR-9-5p, hsa-miR-92a-3p, hsa-miR-936, hsa-miR-940

microRNA set: positive regulation of macrophage differentiation (GO:0045651)
